Chronic multifocal osteomyelitis
Homo sapiens, Enrichr library DisGeNET

Set type: genes associated with a disease
Resource: https://www.disgenet.org

Genes (19):
CASP1, CASP8, FBLIM1, IL10, IL17B, IL1A, IL1B, IL20, LPIN2, MAPK3, PIGN, PSTPIP2, PTPN11, RAG1, RELCH, SH3BP2, STAT1, TLR4, TNFRSF11A
